microRNA set: regulation of synapse assembly (GO:0051963)
Species: Rattus norvegicus
Database: miEAA, GO Annotations indirect mature

microRNAs (4):
- rno-miR-146a-5p
- rno-miR-290
- rno-miR-128-3p
- rno-miR-200a-3p
